protein-DNA loading ATPase activity (GO:0033170)
Caenorhabditis elegans, WormEnrichr library Coexpression Predicted GO Molecular Function 2018

Set type: genes predicted for the term from their co-expression with genes already linked to it

Genes (78):
rpa-2, mcm-10, mdt-8, tbg-1, tsp-12, cdc-7, ari-1.4, ran-1, ccnk-1, rfc-3, F40F8.11, ssup-72, F56F11.4, psf-1, cyb-2.2, lin-54, pigv-1, pos-1, bath-41, rae-1, pold-2, C08B6.8, C27F2.10, dvc-1, plk-1,
zipt-2.4, cdc-25.1, mei-1, gtf-2H3, fsn-1, cpna-3, rpb-3, ify-1, bath-42, cdk-1, zen-4, orc-5, pri-1, ska-1, dut-1, pmlr-1, wdr-5.1, aos-1, cyb-1, air-1, let-49, F52B5.2, C01G5.5, swsn-2.2, cdl-1,
rpt-2, pcn-1, mex-6, dscc-1, rad-51, bub-3, pig-1, mig-5, tbp-1, act-2, unc-59, wdr-4, cyy-1, inx-22, ubc-9, sut-6, crn-1, gld-3, npp-19, cyb-2.1, lin-53, spn-4, tba-1, usp-46, chk-1,
tdpt-1, pbs-7, cyn-10
